Organism: Xenopus tropicalis
Source: Gene Ontology annotations
Aspect: cellular component
Evidence codes: IBA biological aspect of ancestor; IEA electronic annotation; ISS sequence or structural similarity

Genes annotated directly (2):
- cops9: part of, ISS
- cops8: part of, IEA

Genes annotated directly: part of, IEA; IBA (4):
cops7b, cops6, cops3, gps1

Genes annotated directly: part of, IBA (6):
cops2, cops4, grap, grb2, sla, sla2

GO term: COP9 signalosome
A protein complex that catalyzes the deneddylation of proteins, including the cullin component of SCF ubiquitin E3 ligase; deneddylation increases the activity of cullin family ubiquitin ligases. The signalosome is involved in many regulatory process, including some which control development, in many species; also regulates photomorphogenesis in plants; in many species its subunits are highly similar to those of the proteasome.
Identifier: GO:0008180
Synonyms: COP9 complex; CSN
Parent terms: is a nuclear protein-containing complex
